# liver epithelial cell line

Organism: Homo sapiens
Source: TISSUES (Jensen lab), knowledge channel; confidence from 1 to 5
Aspect: BrendaTissueOBO

Genes annotated directly (1):
- PDIA3 (protein disulfide isomerase family A member 3): confidence 4, UniProtKB-RC

Identifier: BTO:0002931
Parent terms: is a liver cell line
